combined oxidative phosphorylation deficiency 35
Caenorhabditis elegans, Alliance of Genome Resources disease annotations

A combined oxidative phosphorylation deficiency characterized by global developmental delay with intellectual disability, microcephaly, and early-onset seizures that has material basis in homozygous or compound heterozygous mutation in the TRIT1 gene on chromosome 1p34.2.

Identifier: DOID:0111464
Synonyms: COXPD35; TRIT1 DEFICIENCY; TRIT1-RELATED CONDITION
Parent terms: is a autosomal recessive disease; is a combined oxidative phosphorylation deficiency
Evidence codes: IEA electronic annotation

Associated genes (1):
- gro-1 (C2H2-type domain-containing protein): implicated via orthology, IEA based on MOD5 (Sce), TRIT1 (Hsa)
